Organism: Homo sapiens
Source: Harmonizome dataset DGIdb Drug Targets 2026
Set type: drug
Association: protein-drug associations by data aggregation and curation
Measurement: association by data aggregation

Genes (16):
SAG GDNF NPY FOS LEP IL2 MYC DRD4 NPSR1 ABCB1 DRD3 DRD2 CYP1A2 NFE2L2 EHMT2 AR

Gene set: BROMOCRIPTINE MESYLATE
Link: https://dgidb.org/results?searchType=drug&searchTerms=BROMOCRIPTINE MESYLATE
